Organism: Homo sapiens
Source: Harmonizome dataset GeneRIF Biological Term Annotations
Set type: biological term
Association: gene-biological term associations from literature-supported statements describing functions of genes
Measurement: association by literature curation

Genes (369):
ESR1, ABL1, NRG1, VEGFD, APOC1, ADGRE2, GPC3, ACE2, IFNL3, NELL1, RNU1-4, PDCD1, FMR1, S1PR1, PNLIP, C3, PTH, CYB5A, KIR2DL1, PTGS2, ADIPOQ, HMOX1, FBLN5, IL15, SNCAIP,
BCL2L11, WWOX, GSTT1, GRM4, FTO, COL4A3, IL12A, DRD4, BCL2, EZH2, AQP4, KMT2E, EGF, BRAF, WT1, CEBPA, UCP3, CHRM1, MPO, ERBB4, APOA1, MBL2, ACAD9, THRA, ITPA,
RBP4, IL12B, FOLR1, KLLN, SLC6A4, ERCC1, SFTPC, LPIN1, BID, PTRH2, SNCA, GHR, CDKN2B, IFNG, CNTNAP2, BCL2A1, ALK, ACE, STMN1, TNXB, SERPINA1, DCK, FST, FUT2, CYP2J2,
HAVCR2, CTTN, SOD1, EHMT2, MMP1, BGLAP, TUBB3, CCR7, PLCE1, TPMT, POU5F1, ALDOB, APLN, KIR2DS5, IL18, TYMS, TERF1, TOP2A, FGF23, HTR2C, ESR2, XIAP, ATP2C1, CFH, PRKCB,
ABCC3, MC4R, CDKN1B, IL21, FGB, HLA-DMB, ADRB2, CXCR1, H3-3A, ST2, TF, F5, KLK3, SIRT2, PTPRC, CFTR, BAX, GHRL, PGR, DRD2, APC, CXCR4, SCNN1D, HP, PTGDS,
DPP4, CTNNB1, RASSF1, LPA, HIF1A, YAP1, NKX2-1, TPM1, PIK3CA, LOXL2, HMGB1, FLT3, SCN5A, S100B, REN, ATP13A2, HSPA5, FADD, PTPN6, SOX2, IL15RA, MTOR, ADM, NAPSA, PPM1K,
CD163, NOS3, CHRNA7, FGF2, GCH1, ATP2A2, RRM2, WFDC2, CAV1, CCN2, GRB2, KISS1R, FKBP5, APOE, TKTL1, LGR5, HDAC8, KCNH2, AKT1, PSME3, SLC29A1, TMPRSS15, NANOG, EGFR, MGMT,
CAMP, SCGB1A1, SYCN, ERG, GDF15, ENG, PCA3, POLM, GCKR, CXCL12, ASCL1, OCLN, IGF1, CHRNA1, GYS1, ETV1, ADORA1, FGFR3, AGT, GH2, SFRP1, KRAS, BAG1, MUC5B, HNF1B,
FGF7, TGFB2, ELANE, CCL2, TLR5, PPARD, ARSA, BRCA2, JAK2, L1CAM, TMPRSS2, ICAM1, GATA3, AFP, MKI67, UPRT, SPARCL1, MLH1, SET, LEP, HGF, IDH1, BCL2L1, XRCC3, LACRT,
C4B, NF2, IL1B, IAPP, CYP2E1, TCL1A, TNFRSF12A, OLIG2, VEGFA, HSPB1, GPR119, CD274, NTRK1, HOXA7, GLA, CYP11B2, SIRT1, FOXO3, TP53, CDKN1A, FOXP3, CDKN2A, HLA-G, FOXP1, REG1B,
HPX, RB1, IL6, APP, CLEC10A, BMP2, FGF8, SLCO1B3, NOS1, NPPB, HLA-E, CRYAA, OGA, CYP3A4, CXCR2, BMI1, PPARG, PARG, KLRK1, CDK6, CSK, PTK2, PLP1, NAMPT, TNFRSF1B,
MIR10B, CLPX, COMT, EDN1, ALCAM, SERPINE1, CD44, LRRK2, CX3CR1, PARP1, PPARGC1A, CMPK1, SCNN1A, ACTN3, CRYAB, GZMB, TBX21, PTEN, CAT, SERPINF1, ACADM, CDK5, MICA, ERBB2, FOXA1,
GALNT9, HLA-A, APOA5, STEAP1, EIF4A3, ACHE, CDH1, CEACAM5, NCOA3, DCN, MMP7, GRN, HSPA1A, PTBP1, GJB2, TH, MSX2, FOXP2, AGER, CA9, F2R, RCHY1, E2F1, FUT3, HDGF,
F7, PPARGC1B, FCN2, INS, NPM1, IGF1R, BIRC5, OPRM1, FCGR3A, CCR5, PIGR, LMO2, MIR151A, BRCA1, VHL, TFPI, CXCL10, NPAS2, IL24, IRS1, LRP1, SEZ6L, HMHB1, EPHA4, CYP2B6,
CRP, ADRB1, SGK1, FOLH1, ID1, CTLA4, MEFV, FOXE1, GFAP, MIR126, AQP1, VDR, RARRES2, F2RL1, TNFSF10, CST3, AGXT2, C4A, IL6R

Gene list: improved
